# mesonephron

Organism: Homo sapiens
Source: Harmonizome dataset TISSUES Text-mining Tissue Protein Expression Evidence Scores
Set type: tissue
Association: protein-tissue associations from automated text-mining of biomedical literature
Measurement: association by text-mining

The excretory organ of the embryo, arising caudal to the pronephros or pronephric rudiments and using its duct; it consists of a long tube in the lower part of the body cavity, running parallel with the vertebral axis and joined at right angles by a row of twisting tubes. (BRENDA Tissue and Enzyme Source Ontology, BTO_0001542)

Genes (273):
SRY PAX2 DMRT1 LHX9 NAALADL2 KIAA1217 SOX9 LMX1A PLET1 SALL1 MECR CIAO1 SIN3B SLC18A1 PCDH19 STRA8 HOXD11 GATA2 EMX2 WT1 ASTL CPEB3 ZNF91 TESC SMOC1
LHX1 REM1 SIX4 SMOC2 FGF9 DMRT2 FCHSD2 CYP26B1 ACSM2A NPNT AMH RUNX1 HSD3B1 HOXC11 DNAJC15 MAFB HNF1B COL9A3 POLM EMCN LAMB1 PAX8 ACVR2A KIRREL3 TPTE
SYTL4 GDNF ARX PCDH10 ALPG ALPL ALPP MEP1B FLT1 MEP1A NR5A1 KIRREL2 NANOS2 FGF8 MFRP RXRB OSR2 GLB1 CYP26A1 SIGLEC14 PKD2 SIX1 RALB DNAJB6 REN
CIRBP CDH5 TBX4 AR ADH7 CD34 CDH17 ANGPT2 ALDH8A1 CALB1 TINAG HOXC8 TGFBR3 MNX1 HAPLN1 HES1 HMX2 COL26A1 TDG GATA3 RAG2 FRY MFGE8 KIRREL1 ZFX
KIF26B ANGPT1 OSM RFNG HOXA11 MC5R EPAS1 SYCP3 CD248 MATN1 DHH ZFPM2 PKD1 CUX1 MFNG PINX1 GLIS2 VEGFA ADH4 FZD4 RFX2 OSR1 DES ALDH1A2 MAP3K20
MKRN1 TMED10 DNAH8 PTF1A HOXB7 ACVR1 ADH1A PCDH11Y SLC26A3 EYA1 WNT7B ZFY PDGFRB SLC9A3 HSP90AB1 PCDH11X BTG2 SDF4 TIE1 IGF1 FN1 NT5E G6PC1 ACVR1B CXCL14
CTNNBIP1 RAG1 NPAT BMP7 MC2R KDR ITGA2B ITGA8 CDX1 MDK LMX1B TRIAP1 TRPM7 HOXC9 SIX2 IAPP F11R GHR TGFB3 OFD1 TXNL4B SPRY1 NKX2-5 B4GALNT2 SFRP2
SHH PBX1 DNAJB1 TOB1 ANXA4 WNT11 ALDH1A1 CDH11 FOXD2 NOTCH1 NEUROG1 CETN2 SCD5 KRT8 CITED1 FZD1 NES CILK1 LMO2 TBX5 CYP11B1 TGFB1 SFRP1 PTPRO FGFR4
POU5F1B NTSR1 M6PR AGT ALDH1A3 ACVR2B LFNG TBX18 FAU PYCARD HOXA4 PROX1 NPHS2 SIM2 PLXNB1 IHH SIM1 RAP1B ITM2B UPK3A FGF10 SFRP4 FGFR1 FOXC1 JAG1
SEMA4D MECOM HNF1A KLF10 YWHAQ FGF1 FGF5 BMP4 ARG2 GUK1 CRLF1 ASL DLG1 NR2F2 HNF4A ATP6AP2 FST HOXB4 CFL1 WNT2 DLL1 RGN SLC12A1 UBA52 NRCAM
FMN1 HEY1 PKD1P6 IGFBP6 NRTN SERPINE2 GP2 CTH PITX2 FGFR2 CASK INSR MEFV BMPR1A ASS1 TIMP2 SLC4A1 AHR RAP2B CCN2 RAB1B SAR1A ARF3
